# GO0015631 tubulin binding

Organism: Rattus norvegicus
Source: miEAA, miRWalk GO mature

microRNAs (2):
rno-miR-206-3p, rno-miR-26a-5p
